Set: MP:0002965 increased circulating serum albumin level
Species: Mus musculus
Database: Enrichr library MGI Mammalian Phenotype 2017
Set type: genes associated with a phenotype

Genes (24):
Adpgk, Aqp3, Atg16l1, Cacybp, Camk1, Cth, Cyp17a1, Dpp9, Entpd1, Ghr, Gpr152, Il18rap, Itga1, Kdm4c, Kiss1r, Lepr, Mamld1, Ndfip2, Selenbp1, Slc15a3, Sst, Tm9sf4, Tnfrsf17, Zfp760
